Organism: Homo sapiens
Source: DisGeNET, curated associations
Class: Disease or Syndrome

Associated genes (6):
- CRP (C-reactive protein): score 0.30; CTD; 1 papers
- IL6 (interleukin 6): score 0.30; CTD; 1 papers
- SLC22A3 (solute carrier family 22 member 3): score 0.30; CTD; 1 papers
- SLC22A4 (solute carrier family 22 member 4): score 0.30; CTD; 1 papers
- SLC22A5 (solute carrier family 22 member 5): score 0.30; CTD; 1 papers
- TNF (tumor necrosis factor): score 0.30; CTD; 2 papers

Disease: Carditis
UMLS: C0869523
